# regulation of establishment of protein localization to chromosome (GO:0070202)

Organism: Homo sapiens
Source: miEAA, GO Annotations indirect mature

microRNAs (8):
- hsa-miR-6841-3p
- hsa-miR-1301-3p
- hsa-miR-197-3p
- hsa-miR-4282
- hsa-miR-5047
- hsa-miR-3613-3p
- hsa-miR-4691-3p
- hsa-miR-7156-3p
